mavorixafor
Homo sapiens, Probes & Drugs

Targets (6):
- CHRM2 (cholinergic receptor muscarinic 2): biochemical pActivity 5.12
- CXCR4 (C-X-C motif chemokine receptor 4): inhibitor, antagonist; biochemical pActivity 7.92; cellular pActivity 8.29; drug target
- CYP2D6 (cytochrome P450 family 2 subfamily D member 6 (gene/pseudogene)): biochemical pActivity 5.79; cellular pActivity 5.8
- OPRM1 (opioid receptor mu 1): biochemical pActivity 4.92
- KCNH2 (potassium voltage-gated channel subfamily H member 2): biochemical pActivity 5.28
- DRD2 (dopamine receptor D2): biochemical pActivity 5.39
